Adipose Tissue
Homo sapiens, Enrichr library PhenGenI Association 2021

Set type: genes mapped to variants associated with a trait
Resource: https://www.ncbi.nlm.nih.gov/gap/phegeni

Genes (174):
ADAM12, ADAMTS2, ADAMTS9-AS2, ADCY2, ADCY8, ADISSP, ARHGAP20, ATP5MC2P2, ATP5MGP4, ATXN1, BACH1, BCL6, BMPR1B, BPESC1, C1orf94, C6orf118, CA10, CADM2, CDCA4P1, CDH9, CLSTN2, COL22A1, CTSS, CYCSP52, DCLK2,
DELEC1, DKK3, DLEU1, DMTF1, DNAH10, EBF1, EFR3A, ELAPOR2, EPHB1, FABP12, FAM180A, FANK1-AS1, FAR1, FCRL5, FDX1, GLT1D1, GLULP5, GPATCH2, GPC6, GRAMD2B, GRB14, GUSBP8, HAPLN1, HMGN2P36, IGFBP5,
IMMP1LP2, IRX5, IRX6, KCND3, KCNG4, KCNK9, KLF3P2, KSR2, L3MBTL3, LARGE1, LHX8, LINC00474, LINC00880, LINC01153, LINC01194, LINC01247, LINC02089, LINC02716, LOC101927354, LOC101928114, LOC102724012, LPP-AS2, LRATD1, LUZP6, MAD2L2,
MAPK6P4, MARK2P11, MARK2P5, MC4R, MICA, MICAL2, MIPEP, MIR3125, MIR552, MIR7515, MPZ, MRPL45P1, MRPL50P1, MRPS35P1, MRPS36P1, MSNP1, MYCBPAP, MYO3B, NACAP9, NBAS, NMNAT3, NSUN2, PAX5, PCDHA1, PCDHA10,
PCDHA11, PCDHA12, PCDHA13, PCDHA2, PCDHA3, PCDHA4, PCDHA5, PCDHA6, PCDHA7, PCDHA8, PCDHA9, PCDHAC1, PCDHAC2, PCP4L1, PDLIM5, PEBP4, PISRT1, PPP2R3A, PRPS1P1, PSAT1, QKI, RANBP17, RBFOX1, RHBG, RIN2,
RNA5SP384, ROBO1, RPL10AP2, RPL11P1, RPL21P114, RPL21P117, RPL21P36, RPL27AP8, RPS10P9, RPS23P5, RPS3AP49, RPS9P3, RPSAP35, RPSAP37, RREB1, SEPHS2P1, SGCD, SIK3, SLC15A4, SLC15A5, SLC22A8, SLC35C1, SLC39A11, SLC7A10, SNX29,
SPEF1, SUCLA2, TAF4B, TARID, TBX5, THNSL2, TIAM1, TIMP3, TJP2, TLE1, TMEM225B, TMEM244, TNFRSF19, TP73, TRAM1L1, TRH-GTG1-9, TSBP1, TSHR, TUBAP1, TYW3, VN2R20P, WDR49, ZNF664, ZNF664-FAM101A
